Set: Gelsoln
Species: Homo sapiens
Database: Enrichr library Pfam InterPro Domains
Set type: genes whose proteins contain a domain or belong to a family
Resource: ftp://ftp.ebi.ac.uk/pub/databases/interpro/

Genes (11):
AVIL, FLII, GSN, IPR007123, SCIN, SEC23A, SEC23B, SEC24A, SEC24C, SVIL, VILL
